spindle pole body-led chromosome movement during mitotic interphase
Schizosaccharomyces pombe, Gene Ontology annotations

A microtubule-based process in which chromosomes migrate as a result of rapid spindle pole body (SPB) and centrosome oscillations during mitotic interphase.

Identifier: GO:0140405
Parent terms: is a microtubule-based movement; is a chromosome localization
Aspect: biological process
Evidence codes: IBA biological aspect of ancestor; IMP mutant phenotype

Genes annotated directly (1):
- mto1 (gamma tubulin complex linker Mto1): involved in, IMP PMID:31483748; IBA
